# regulation of calcium ion transmembrane transport via high voltage-gated calcium channel

Organism: Xenopus tropicalis
Source: Gene Ontology annotations
Aspect: biological process
Evidence codes: IBA biological aspect of ancestor

Any process that modulates the frequency, rate or extent of generation of calcium ion transmembrane transport via high voltage-gated calcium channel.

Genes annotated directly (2):
- cacng1 (calcium channel, voltage-dependent, gamma subunit 1): involved in, IBA
- cacng6 (calcium channel, voltage-dependent, gamma subunit 6): involved in, IBA

Identifier: GO:1902514
Parent terms: is a regulation of calcium ion transmembrane transport
Regulates: regulates calcium ion transmembrane transport via high voltage-gated calcium channel
